DMRT3 (doublesex and mab-3 related transcription factor 3)
Homo sapiens, ChEA3, ARCHS4 co-expression library

Content: the 300 genes whose expression follows the factor's most closely across public RNA-seq samples

Co-expressed genes (300):
GLI3 DACH1 TIMELESS OR8B4 RTP2 TFDP3 FEZF2 UBE2V1P10 LIX1 NFIA OR5G1P MRPS31P1 DUX4L51 BPIFB5P FOXG1 RSPO2 ARRDC3 CNTNAP2 MSL3B CDON SOX3 TIMM8BP1 LHX2 THAP12P2 WNT8B
PHIP ZNF302 PAX6 RSPO1 DOK5 ZIC2 MPPED2 GAREM2 COX7BP2 EMX1 MAP1B TEKT2 SKIDA1 E2F6P2 RSPO3 COL4A6 EPHA7 CKB SPC24 SOX12 OTX1 NT5DC4 FUNDC2 RPS15AP38 NDST4
RPSAP16 ZSCAN1 CRH ZNF738 ELP4 CNTFR TCF4 TP53BP1 UNCX ARHGAP19-SLIT1 OPTC LGI1 MAP6 PRRG3 PRPF38AP1 BOC TENM4 CCDC138 NFIB CACHD1 EPHA4 FGFR2 CCND2 ZSCAN21 PLEKHA8
NR2E1 EFNB2 ZNF833P ZNF286B MAGEB16 CIART IL17RD MTATP6P9 TTC3 CNOT6 ADD2 ATP5MC1P1 CKAP5 MTND1P19 NUSAP1 NAT14 FZD3 EBLN2 VAT1L BARX2 CFAP126 STK31 EFR3B ASPM CENPV
PHB1P5 CHD7 RPL35AP31 SYNE2 MICOS10P2 MARCKS PRDM16 ZNF618 MID1 SOX1 MAGED4B USP46 KRT18P18 TUBA1A TSPAN18 MAGED2 S100A7P3 B3GAT2 BNIP3P35 DET1 TPBGL DAB1 MTCO2P6 CDY1B CFAP91
OSBPL9P5 CREB5 KCTD6 PPIAP3 TMSB15A TPBG IFT38 ITGB8 LIG3 ID4 LHX5 TDRKH DPYSL2 ZFHX4 RPS3AP44 KIF15 FAM182B CRHR2 HSF2 AGO1 ST8SIA2 RNFT2 GDF11 LRRC4 PARP2
PCDH19 SOX5 HES4 WDR47 TRIM59 KPNA2 RPS3AP42 IFT81 TMEM98 KRABD4 PHF21B FAM86MP SRGAP3 LRP6 CPAP STOX2 KLHDC8B NHLH1 CDH4 NKAIN1 IGLON5 OR7E14P KAT6B MPDZ SDK2
HMGB1P17 PLCH1 TGFBR1 CENPF STX8P1 HMGB3P9 CFAP77 ACTR1B OR5L1 CUX2 CRB2 AMBN BTBD17 ZNF286A ELOVL6 ZSCAN18 NME7 PPIL6 HEY2 GPR156 CBX5 TMEM200B C1GALT1P3 ARMCX7P TICRR
KDM5B PLEKHG4B CSRP2 SLC35F1 CDH2 DMRTA2 SALL2 WNT7B INTU NPIPA3 UBE2Q2P2 GLI2 ONECUT2 ODF2 NGRN LEMD1 FZD2 ZFPM2 EFTUD2 NAV1 ANKRD26 ZNF677 WDR19 ZNF521 REC8
DPYSL4 SCRT1 CDC27 ZNF134 HEY1 JAM2 EFHC1 RBM22P7 MIR1915HG DENND1A OR52E3P YWHAE ZNF579 STOX1 FAM227A ZNF518B TGIF2 VN1R108P ELAVL4 RPL7L1P8 TCTN1 SLCO5A1 EFNB1 CCDC30 DEFB104B
DNAL4 IGF2BP2 ODAD2 RBMXL2 SMC3 VWA3A GLYATL1P2 KPNA3 ADGRV1 JAM3 TSPY7P CLVS1 FEZF1 TSPAN6 ADGRL3 IGLJCOR18 GOLM1 IQCK CNOT9 NCKAP5 MYEF2 MCM10 HECW2 ADAMTS18 LIM2
TMEM231 CNTLN TUBB4BP2 ZNF28 ACTRT2 OR7E140P ZNF423 DALRD3 MFAP2 DEFB104A ALKBH4 PTPRA FAM181A CBX5P1 ZDHHC11 WDR54 SPATA17 XPR1 PRSS50 VSTM4 BCL11A GOLGA6L9 EMX2 SHROOM3 ADGRA3
